liver glycogen storage disease
Homo sapiens, Alliance of Genome Resources disease annotations

A glycogen storage disease that has material basis in homozygous or compound heterozygous mutation in the GYS2 gene which encodes glycogen synthase-2, on chromosome 12p12.

Identifier: DOID:0061271
Synonyms: glycogen storage disease 0, liver; GLYCOGEN STORAGE DISORDER DUE TO HEPATIC GLYCOGEN SYNTHASE DEFICIENCY; GSD 0a; GSD0A; GYS2-RELATED CONDITION; hypoglycemia with deficiency of glycogen synthetase in the liver
Parent terms: is a autosomal recessive disease; is a glycogen storage disease; is a liver disease
Evidence codes: IAGP association of genotype and phenotype

Associated genes (1):
- GYS2 (glycogen synthase 2): implicated, IAGP
